L-fucose metabolic process
Rattus norvegicus, Gene Ontology annotations

The chemical reactions and pathways involving L-fucose, 6-deoxy-L-galactose, a sugar that occurs in fucans, a class of polysaccharides in seaweeds, especially Fucus species, and in the cell wall matrix of higher plants.

Identifier: GO:0042354
Synonyms: L-fucose metabolism
Parent terms: is a fucose metabolic process
Child terms with annotated genes: L-fucose catabolic process (1)
Aspect: biological process
Evidence codes: IEA electronic annotation; ISO sequence orthology

Genes annotated directly (1):
- Fpgt (fucose-1-phosphate guanylyltransferase): involved in, IEA; ISO

Further genes annotated to more specific terms (1):
- Hsd17b14 (hydroxysteroid (17-beta) dehydrogenase 14)
